Organism: Macaca mulatta
Source: Gene Ontology annotations
Aspect: molecular function
Evidence codes: IBA biological aspect of ancestor; IEA electronic annotation

Genes annotated directly (5):
- SLC19A2 (solute carrier family 19 member 2): enables, IBA; IEA
- SLC19A3 (solute carrier family 19 member 3): enables, IBA; IEA
- SLC22A1 (solute carrier family 22 member 1): enables, IEA
- SLC22A2 (solute carrier family 22 member 2): enables, IEA
- SLC47A1 (solute carrier family 47 member 1): enables, IEA

Further genes annotated to more specific terms (2):
SLC44A4 SLC25A19

GO term: thiamine transmembrane transporter activity
Enables the transfer of thiamine from one side of a membrane to the other. Thiamine is vitamin B1, a water soluble vitamin present in fresh vegetables and meats, especially liver.
Identifier: GO:0015234
Synonyms: thiamin permease activity; thiamin transmembrane transporter activity; thiamine permease activity; vitamin B1 transporter activity
Parent terms: is a vitamin transmembrane transporter activity; is a azole transmembrane transporter activity; is a sulfur compound transmembrane transporter activity
Child terms with annotated genes: thiamine pyrophosphate transmembrane transporter activity (2)
